Hyperoxaluria
Homo sapiens, DisGeNET, all sources

UMLS: C0020500
Class: Disease or Syndrome

Score 0.3 or more (8):
GRHPR HOGA1 CCL5 AGXT SLC26A1 IL6 NFKB1 CCL2

Score 0.1 to 0.3 (5):
- HAVCR1 (hepatitis A virus cellular receptor 1)
- RUNX2 (RUNX family transcription factor 2)
- RAP1A (RAP1A, member of RAS oncogene family)
- XDH (xanthine dehydrogenase)
- PEX1 (peroxisomal biogenesis factor 1)

Score below 0.1, mostly text-mined (36):
- SLC26A6 (solute carrier family 26 member 6)
- DECR1 (2,4-dienoyl-CoA reductase 1)
- HAO2 (hydroxyacid oxidase 2)
- HAO1 (hydroxyacid oxidase 1)
- NRK (Nik related kinase)
- AGT (angiotensinogen)
- AR (androgen receptor)
- CRK (CRK proto-oncogene, adaptor protein)
- MAPK14 (mitogen-activated protein kinase 14)
- ABCC1 (ATP binding cassette subfamily C member 1 (ABCC1 blood group))
- ABCB1 (ATP binding cassette subfamily B member 1)
- PRKCA (protein kinase C alpha)
- PRKCB (protein kinase C beta)
- MAPK1 (mitogen-activated protein kinase 1)
- PTX3 (pentraxin 3)
- SAT1 (spermidine/spermine N1-acetyltransferase 1)
- SPP1 (secreted phosphoprotein 1)
- TGFB1 (transforming growth factor beta 1)
- TNF (tumor necrosis factor)
- AIMP2 (aminoacyl tRNA synthetase complex interacting multifunctional protein 2)
- GRAP2 (GRB2 related adaptor protein 2)
- ABCG2 (ATP binding cassette subfamily G member 2 (JR blood group))
- APPBP2 (amyloid beta precursor protein binding protein 2)
- AHSA1 (activator of HSP90 ATPase activity 1)
- TBC1D9 (TBC1 domain family member 9)
- SMUG1 (single-strand-selective monofunctional uracil-DNA glycosylase 1)
- RNF19A (ring finger protein 19A, RBR E3 ubiquitin protein ligase)
- POLDIP2 (DNA polymerase delta interacting protein 2)
- KYAT3 (kynurenine aminotransferase 3)
- SLC38A1 (solute carrier family 38 member 1)
- PRRT2 (proline rich transmembrane protein 2)
- NLRP3 (NLR family pyrin domain containing 3)
- SLC36A1 (solute carrier family 36 member 1)
- ARLN (allregulin)
- RBMXL1 (RBMX like 1)
- MIR20B (microRNA 20b)
